# Human gammaherpesvirus 8 ORF52 (gene: ORF52)

Organism: Homo sapiens
Source: Enrichr library Virus-Host PPI P-HIPSTer 2020
Set type: human proteins that interact, or are predicted to interact, with a virus or viral protein
Resource: http://phipster.org/

Genes (39):
APP ARHGEF38 ATM BAG1 BAG3 CDK2 CSNK2A1 EP300 ESR1 EZR GSK3B HMG20B HSPA4 MACF1 PIK3R1 PLEC RGS9BP SFN SPTA1 SPTAN1 SPTBN1 SPTBN5 STAT1 STAT3 STIM1
STX10 STX1B TOM1L2 TRIB3 UBC UBD VARS1 VPS4B YWHAB YWHAE YWHAG YWHAH YWHAQ YWHAZ
